regulation of calcium ion-dependent exocytosis (GO:0017158)
Rattus norvegicus, miEAA, GO Annotations indirect mature

microRNAs (5):
rno-miR-135b-5p, rno-miR-292-5p, rno-miR-30a-5p, rno-miR-30e-5p, rno-miR-9a-5p
